Organism: Homo sapiens
Source: miEAA, miRTarBase mature

microRNAs (9):
- hsa-miR-6830-5p
- hsa-miR-4286
- hsa-miR-561-5p
- hsa-miR-1-3p
- hsa-miR-1224-3p
- hsa-miR-206
- hsa-miR-2355-5p
- hsa-miR-613
- hsa-miR-642b-5p

microRNA set: ZNF79
